lymphoid dendritic cell
Homo sapiens, Harmonizome dataset TISSUES Text-mining Tissue Protein Expression Evidence Scores

Dendritic cells that develop from lymphoid precursors. (BRENDA Tissue and Enzyme Source Ontology, BTO_0004723)

Set type: tissue
Association: protein-tissue associations from automated text-mining of biomedical literature
Measurement: association by text-mining

Genes (39):
CLEC4C, CD1C, CD200, CD200R1, LUM, AKAP17A, FCER1G, CD40, MAGEC1, NRP1, SLC1A6, FCER1A, FER, AFF2, LY75, OSTC, CD4, IL4, RELB, CNOT2, HLA-B, ITGAM, CSF2, ICAM1, CCR6,
OLR1, PAX5, MBP, CD86, CD80, IFNG, LMNA, CD19, LTA, HLA-E, IL10, DNAH8, CD58, REL
